# decreased histone H3 binding

Organism: Schizosaccharomyces pombe
Source: PomBase single-locus phenotype annotations

A molecular function phenotype in which occurrence of histone H3 binding by a gene product (usually a protein) in a mutant is decreased. The affected gene product may be encoded by the mutated gene, or by a different gene.

Genes whose perturbation gives this phenotype (6):
- hht2 (histone H3 h3.2): hht2-H113D (amino_acid_mutation, Knockdown, Chromatin immunoprecipitation experiment) PMID:31584934
- mcm2 (MCM DNA helicase complex subunit Mcm2): mcm2-2 (amino_acid_mutation, Not assayed or wild type, Co-immunoprecipitation experiment) PMID:38285941
- mrc1 (claspin): mrc1-M755A,F758A,L774A (amino_acid_mutation, Not assayed or wild type, Co-immunoprecipitation experiment) PMID:39094570; mrc1-M755A,F758A (amino_acid_mutation, Not assayed or wild type, Co-immunoprecipitation experiment) PMID:39094570; mrc1-L774A (amino_acid_mutation, Not assayed or wild type, Co-immunoprecipitation experiment) PMID:39094570; 1 more
- pcf1 (histone H3-H4 chaperone, CAF assembly factor (CAF-1) complex subunit A Pcf1): pcf1-ED* (amino_acid_mutation, Not assayed or wild type, Other) PMID:38376141
- pol1 (DNA-directed DNA polymerase alpha catalytic subunit POL1): pol1-deltaalpha2 (partial_amino_acid_deletion, Not assayed or wild type, Co-immunoprecipitation experiment) PMID:39094570
- SPOM_SPAC1071.09C (putative DNAJC9 family protein): djc9-(95-168) (partial_amino_acid_deletion, Not assayed or wild type, Other) PMID:39878217; djc9-L102R/F105R (amino_acid_mutation, Not assayed or wild type, Other) PMID:39878217; djc9-(160-255) (partial_amino_acid_deletion, Not assayed or wild type, Other) PMID:39878217

Further genes annotated to more specific terms (2):
- chp1 (heterochromatin (HP1) family chromodomain protein Chp1)
- clr4 (histone lysine H3-K9 methyltransferase (Suv39) Clr4)

Identifier: FYPO:0007158
Synonyms: decreased protein-histone H3 interaction; reduced histone H3 binding
Parent terms: is a abnormal histone binding
Child terms with annotated genes: decreased histone H3-K9Me binding (2)
